GO term: nucleosomal DNA binding
Species: Mus musculus
Database: Gene Ontology annotations
Description: Binding to the DNA portion of a nucleosome.
Identifier: GO:0031492
Parent terms: is a chromatin DNA binding; is a nucleosome binding
Aspect: molecular function
Evidence codes: IBA biological aspect of ancestor; IDA direct assay; IEA electronic annotation; ISO sequence orthology; ISS sequence or structural similarity; NAS non-traceable author statement

Genes annotated directly (6):
- Hmga2 (high mobility group AT-hook 2): enables, ISS; ISO
- Rcc1 (regulator of chromosome condensation 1): enables, ISS; IEA; ISO
- Vrk1 (vaccinia related kinase 1): enables, ISS; IEA; ISO
- H2az1 (H2A.Z variant histone 1): enables, IEA; ISO
- Macroh2a1 (macroH2A.1 histone): enables, IDA PMID:18936163; IEA; ISO
- H1f8 (H1.8 linker histone): enables, IDA PMID:22868987; IBA

Genes annotated directly: enables, IBA (9):
H1f4, H1f10, H1f6, H1f2, H1f3, H1f0, H1f1, H1f5, H1f9

Genes annotated directly: enables, IEA (5):
- Gm20379 (predicted gene, 20379)
- Hmgn1 (high mobility group nucleosomal binding domain 1)
- Hmgn2 (high mobility group nucleosomal binding domain 2)
- Hmgn3 (high mobility group nucleosomal binding domain 3)
- Hmgn5 (high-mobility group nucleosome binding domain 5)

Complexes and other annotated entities (1):
- eNoSc complex: enables, NAS PMID:18485871
